2,7-Bis[2-(dimethylamino)acetamido]anthraquinone
Homo sapiens, DSigDB

Evidence: ChEMBL activity

Targets (1):
- TOP1 (DNA topoisomerase I)
